GO term: negative regulation of transmembrane transport
Species: Macaca mulatta
Database: Gene Ontology annotations
Description: Any process that stops, prevents, or reduces the frequency, rate or extent of the directed movement of a solute from one side of a membrane to the other.
Identifier: GO:0034763
Synonyms: down regulation of transmembrane transport; down-regulation of transmembrane transport; downregulation of transmembrane transport; negative regulation of membrane transport
Parent terms: is a regulation of transmembrane transport; is a negative regulation of cellular process; is a negative regulation of transport
Regulates: negatively regulates transmembrane transport
Child terms with annotated genes: negative regulation of L-glutamate import across plasma membrane (1); negative regulation of long-chain fatty acid import across plasma membrane (4); negative regulation of D-glucose transmembrane transport (10); negative regulation of monoatomic ion transmembrane transport (22); negative regulation of polyamine transmembrane transport (3); negative regulation of phosphate transmembrane transport (1)
Aspect: biological process
Evidence codes: IEA electronic annotation

Genes annotated directly (2):
- OSR1 (odd-skipped related transcription factor 1): involved in, IEA
- STK39 (serine/threonine kinase 39): involved in, IEA

Further genes annotated to more specific terms (39):
- AKT1 (AKT serine/threonine kinase 1)
- AKT2 (AKT serine/threonine kinase 2)
- APPL2 (adaptor protein, phosphotyrosine interacting with PH domain and leucine zipper 2)
- ARL6IP5 (ADP ribosylation factor like GTPase 6 interacting protein 5)
- CALM3 (calmodulin 3)
- CBARP (CACN subunit beta associated regulatory protein)
- CERS1 (ceramide synthase 1)
- CLDN3 (claudin 3)
- COMMD1 (copper metabolism domain containing 1)
- CTNND1 (catenin delta 1)
- ENPP1 (ectonucleotide pyrophosphatase/phosphodiesterase 1)
- EPO (erythropoietin)
- FKBP1B (FKBP prolyl isomerase 1B)
- GRB10 (growth factor receptor bound protein 10)
- HAMP (hepcidin antimicrobial peptide)
- INPP5K (inositol polyphosphate-5-phosphatase K)
- IRS2 (insulin receptor substrate 2)
- ISCU (iron-sulfur cluster assembly enzyme)
- KCNE3 (potassium voltage-gated channel subfamily E regulatory subunit 3)
- KCNE5 (potassium voltage-gated channel subfamily E regulatory subunit 5)
- KCNH2 (potassium voltage-gated channel subfamily H member 2)
- LEP (leptin)
- MCUB (mitochondrial calcium uniporter dominant negative subunit beta)
- MMP9 (matrix metallopeptidase 9)
- NEDD4 (NEDD4 E3 ubiquitin protein ligase)
- NEDD4L (NEDD4 like E3 ubiquitin protein ligase)
- OAZ1 (ornithine decarboxylase antizyme 1)
- OAZ2 (ornithine decarboxylase antizyme 2)
- OAZ3 (ornithine decarboxylase antizyme 3)
- PCSK9 (proprotein convertase subtilisin/kexin type 9)
- PEA15 (proliferation and apoptosis adaptor protein 15)
- PID1 (phosphotyrosine interaction domain containing 1)
- PRKCB (protein kinase C beta)
- SESTD1 (SEC14 and spectrin domain containing 1)
- SLC30A1 (solute carrier family 30 member 1)
- THBS1 (thrombospondin 1)
- UCP2 (uncoupling protein 2)
- WWP2 (WW domain containing E3 ubiquitin protein ligase 2)
- YWHAE (tyrosine 3-monooxygenase/tryptophan 5-monooxygenase activation protein epsilon)
